Organism: Homo sapiens
Source: Rat Genome Database disease ontology annotations
Evidence codes: IAGP association of genotype and phenotype

Genes annotated directly (2):
- KCNQ2 (potassium voltage-gated channel subfamily Q member 2): IAGP from ClinVar PMID:12742592; IAGP from ClinVar PMID:17129708
- KCNQ3 (potassium voltage-gated channel subfamily Q member 3): IAGP from ClinVar; IAGP from OMIM; IAGP from ClinVar PMID:10852552; 20 more

Disease: Benign Familial Neonatal Seizures, 2
Identifier: DOID:9003109
Synonyms: benign familial neonatal convulsions, 2; benign neonatal epilepsy, 2; BFNC2; BFNS2; KCNQ3-related condition; KCNQ3-RELATED DISORDERS
Parent terms: is a benign neonatal seizures; is a benign familial neonatal epilepsy
